GO term: Tie signaling pathway
Species: Rattus norvegicus
Database: Gene Ontology annotations
Description: The series of molecular signals initiated by an angiopoietin binding to the Tie receptor, and ending with the regulation of a downstream cellular process, e.g. transcription.
Identifier: GO:0048014
Synonyms: Tek receptor signaling; Tie receptor signaling pathway; Tie receptor signalling pathway
Parent terms: is a cell surface receptor protein tyrosine kinase signaling pathway
Aspect: biological process
Evidence codes: IBA biological aspect of ancestor; IEA electronic annotation; ISO sequence orthology; TAS traceable author statement

Genes annotated directly (5):
- Angpt1 (angiopoietin 1): involved in, IBA; ISO
- Angpt2 (angiopoietin 2): involved in, IBA; IEA; ISO
- Angpt4 (angiopoietin 4): involved in, ISO
- Svep1 (sushi, von Willebrand factor type A, EGF and pentraxin domain containing 1): acts upstream of or within, ISO
- Tek (TEK receptor tyrosine kinase): involved in, TAS PMID:15714275; ISO
